# poly(A) RNA polymerase activity

Organism: Pseudomonas aeruginosa PAO1
Source: Gene Ontology annotations
Aspect: molecular function
Evidence codes: IEA electronic annotation

Catalysis of the reaction: ATP + RNA(n) = diphosphate + RNA(n)-3'-adenine ribonucleotide. The primer may be an RNA or DNA fragment, or oligo(A) bearing a 3'-OH terminal group.

Genes annotated directly (1):
- pcnB (poly(A) polymerase): enables, IEA

Identifier: GO:1990817
Synonyms: polynucleotide adenylyltransferase activity; RNA adenylating enzyme; RNA adenyltransferase activity; RNA adenylyltransferase activity
Parent terms: is a adenylyltransferase activity
